Organism: Mus musculus
Source: Enrichr library ChEA 2022
Set type: target genes near binding peaks of a transcription factor in ChIP experiments
Resource: https://maayanlab.cloud/chea3/

Genes (1634):
Ifngr2, Cyp20a1, Nr2f2, Stac2, Stk17b, Prdm4, Slc2a7, Ankrd9, Hspe1, Snta1, Spata22, Sult1c2, Barhl2, Glb1, Osr1, Syt15, Kank4, Gapt, Cnp, Cct6b, Ercc4, Cyb5r3, Gdpd4, Dapp1, Acyp2,
Dnmt3b, Pnlip, Sugt1, Cenpf, Arhgef3, Usf2, Snx29, Scamp5, Dsg2, Noc4l, Foxf2, Habp4, Il7, Pdyn, Gdf15, Rps6kb2, Cenpe, Fkbp6, Arhgap27, Ccr10, Bambi, Mfsd6l, Mef2a, Rimbp3, Msh2,
Gli2, Spaca1, Kdelr1, Nfkbiz, Mlh3, Chac2, Ccdc8, Uncx, Arhgef10l, Il22ra1, Lef1, Chrna10, Snx31, Spock2, Lrrc39, Kctd1, Rnf168, Sdcbp, Vps36, Taf7l, Msx2, Bptf, Tpd52, Krt86, Armc9,
Trmt6, Abcb11, Arhgap17, Zdhhc14, Cgn, Luc7l, Ghitm, Abca6, Ppard, Dsg3, Nfkb1, Grk6, Mov10l1, Aip, Syngr1, Usp14, Ap1g1, Gsta4, Rab2a, Slc44a3, Gstp1, Aga, Cd320, Mrpl34, Syt9,
Foxl2, Cbr3, Hoxd4, Mybpc3, Ezr, Lbr, Tac4, Trim44, Nup50, Ccr1, Smg1, Vmo1, Cpe, Otx1, Ssr2, Mier3, Spata3, Uspl1, Keap1, Rps27a, Prdm6, Cenpm, Acr, Gprin3, Clec12a,
Snrpd2, Kirrel3, Nr2e1, Zscan20, Fxyd6, Ltb, Scly, Gpr176, Chrna4, Clpb, Irx6, Chchd7, Tspan2, Ttf1, Rttn, Pgbd5, Evx2, Rbm19, Lrrk2, Klhdc9, Polr2j, Shc3, Mrps10, Slc28a1, Pnpla1,
Plod2, Slco1c1, Raver2, Ms4a13, Mboat1, Nid2, Ptgis, Bmp6, Brdt, Ak2, Bahd1, Pla2g4c, Dock9, Mrgpre, Tbx15, Zfyve16, Tnpo1, Bcor, Rpl26, Mtmr7, Itsn2, Ell2, Slc7a8, Elk1, Vwa1,
Gfap, Nosip, Prx, Hand2, Fbln1, Ifi30, Plekho2, Lhx4, Ptprs, Prdx5, Runx1t1, Zranb1, Rnf130, Ankrd10, Cetn1, Maml3, Tnfrsf21, Disp2, Spsb4, Agpat4, Pard6b, Fscn2, Pknox1, Vsx2, Fbxl4,
Glipr2, Adamtsl5, Tfdp2, Adamts7, Sycp2, Cyp26c1, Slc4a3, Kcnk12, Ttc17, Bcl6, Lmo1, Cdx2, Dtnb, Pfn1, Nmnat2, Fbxl22, Manbal, Myog, Hexa, Plcxd3, Psmd6, Klhl12, Srrm2, Cirbp, F5,
Ankrd13b, Th, Col1a1, Dspp, Pla2r1, Dclre1a, Gys2, Tmem44, Hoxb7, Tbcb, Vps8, Spop, Hoxc9, Mon2, Fpgs, Gnat1, Bfsp2, Bdh1, Acrv1, Cebpe, Rtl1, Uvrag, Igf2r, Klhl7, Trpv4,
Trim52, Cln6, Hoxc8, Nhsl1, Dmrt3, Guca2a, Trim56, Irx3, Lyrm2, Zswim4, Sdc3, Snx20, Nefm, Dnaaf19, Phc2, Mkrn3, Sp8, Rc3h1, Prkg1, Pno1, Scube1, Nudt1, Fam13c, Fgfbp3, Vcl,
Fcho1, Calcoco1, Msto1, Arid3a, Slc16a8, Pou4f2, Nos1ap, Gpr27, Psap, Ctrb1, Commd4, Tdrkh, Tcp11l1, Cald1, Sec16b, Pilra, S100a9, Ubb, Capn9, Mmrn2, Wdr26, Ppp1r1b, Psrc1, Mogat1, Hoxa5,
Tom1l1, Zbtb41, Pygl, Bms1, Fcgbp, Crkl, Slc35b4, Masp2, Brf2, Rusc2, Syce1, Ssbp4, Gtf3c5, Cdc37, Rpp25, Iqsec1, Gbx1, Atp6v0d1, Pttg1ip, Tspan5, Rev3l, Pah, Il9r, Rilp, Trak1,
Synm, Mael, Prokr2, Ttyh3, Def8, Dhx8, Nrn1, Ppp1r8, Apc, Gdf7, Ankrd33, Lrrc28, Foxg1, Nol10, Sox30, Col14a1, Rapgef1, Nup153, Tnfrsf17, Brd3, Lig1, Nrxn1, Tex12, Atp6v1c1, Mfn1,
Rbm34, Zfp36l1, Slc38a1, Trim55, Stx16, Scgb3a1, Ppm1b, Fundc1, Hoxb2, Lsr, Neurog1, Hs6st1, Notum, Sulf2, Stk31, Nfam1, Gas2l3, Hormad1, Sst, Rcbtb1, Slc3a2, Tug1, Hmga2, Gata6, Slamf6,
Slc35f1, Prdm12, Irak3, Tcp11, Tex2, Tmem54, Cmtm3, Lpp, Rapgef3, Echdc2, Fmnl1, Slc48a1, Nr4a2, Bdkrb1, Atoh1, Tesk1, Rbpjl, Pigt, Snx9, Fuz, Dhcr24, Bcl3, Snx16, Podxl2, C1qtnf9,
Cwc22, Fah, Rplp0, Pdc, Taf8, Rgs20, Tmem201, Ly6e, Map3k8, Kcnk18, Aldh16a1, Fkbp4, Mcm3ap, Cerk, Muc6, Rab31, Pcyox1l, Cacnb3, Oxtr, Txnl1, Lhx2, Fip1l1, Irx2, Pink1, Ccdc57,
Stc1, P4ha1, Atf1, Lhx8, Actg1, Arl4c, Mitf, Ralbp1, Pitpnb, Lmx1b, Necab2, Fam184a, Smtn, Ebf1, Actr10, Dcp2, Pkdcc, Rcan1, Cep70, Plekhf1, Foxo3, Gnaq, Dhrs13, Lrrc8b, Gpr158,
Zyx, Tmem135, Mep1b, Sc5d, Lefty1, Fbxo2, Aggf1, Gdf1, Cpn2, Por, Vsig8, Barx1, Tmed9, Lemd1, Akr1d1, Ppcdc, Tmem81, Nedd1, Ap4e1, Prelid2, Rhbdd3, Ptk2, Ahi1, Slco2b1, Slc47a1,
Sec22c, Rtkn2, Alk, Sp5, Pfn2, Letm2, Kctd13, Ier5l, Lama1, Rwdd1, Figla, Pou2f2, Anxa10, Lair1, Fez1, Lzts1, Rbm38, Zbtb40, Mex3a, Lrrc59, Mrps28, Dnm1l, Coxfa4l2, Rps20, Tbx3, Zmat2,
Tub, Ceacam1, Oxa1l, Hmx1, Gucy2f, Tifab, Grb10, Msi2, Pfn4, Stk38, Peg10, Sema5b, Aanat, Tmod3, Arl6ip1, Trh, Mul1, Thop1, Rfxap, Rpap3, Tmem64, Pltp, Six2, Adam17, Capn11,
Bcas2, Pim1, Cdkn2c, Abcb8, Hmga1, Arhgap18, Nuak2, Slc22a2, Parl, Aire, Tulp1, Steap4, Wt1, Rnf125, Myzap, Adra1a, Klk1, Tns3, Tpsab1, Kcnj9, Slc6a15, Dmrta2, Arap1, Sec24b, Pax9,
Rnf17, Pecr, Gstt2, C6, Rnaseh2a, Pax3, Schip1, Gtf2e1, Acsbg1, Ipo5, Satb2, Irx4, Tiam1, Rbpj, Wfdc1, Nxph4, Sh3rf1, Hepacam2, Etfb, C8a, Fkbp2, Golga7, Drd5, Map3k4, Nfix,
Mtf1, Esam, Nes, Zmym6, Tcea3, Fshb, Il1b, Clu, Cbr4, Tmbim6, Cdh4, Mfn2, Trpc6, Klhl31, Tnrc18, Spef2, Zdhhc4, Sox9, Cds2, Abcb4, Safb2, Itga11, Cst3, Osbpl1a, Gna12,
Rapgef4, Sfmbt2, Itga6, C1ql4, Asb14, Mdga1, Rab33b, Pde4dip, Zic2, Hunk, Mrap2, Tpm1, Peli3, Syt11, Os9, Prr3, Nsmce1, Wnt2b, Gnaz, Usp38, Boc, Lingo1, Ebf2, Pth2, Tnfrsf18,
Lrrc8d, Ctbp2, Nkx2-2, Sgpl1, Kifap3, Dmrtc2, Psen2, Ly6k, Ano10, Camk1g, Dnajc11, Hcn2, Peg3, Mical2, Sec63, Ldhal6b, Elfn2, Filip1, Nudt9, Onecut3, Mrpl39, Ddb2, Stk35, Chd9, Gbp6,
Cd52, Pacsin1, Tnnt2, Skap2, Shank2, Sec24c, Zeb1, Pold2, Iqcf6, Slc30a8, Snapc3, Slc22a13, Sox2, Vps4a, Acin1, Svil, Zranb2, Frmd4a, Kcnk9, Slc19a1, Rrs1, Scyl1, Fnbp1l, Tlk2, Hbp1,
Mtr, Pogk, Jph4, Map3k9, Zdhhc11, Pla2g1b, F2rl1, Csta1, Psme1, Rpe, Stmn2, Chst8, Pgf, Sema6a, Cog3, Rasgrf1, Galnt5, Slc37a1, Itga3, Sox21, Kcnmb4, Sap25, Paqr9, Irx5, Tbc1d7,
Rfc5, Slpi, Pgm1, St3gal4, Hif1an, C1qtnf7, Tmem130, Alg8, Ephx2, Spo11, Pmm1, Nsfl1c, Fbxo46, Wdr75, Otp, Rmi1, Prlr, Gipr, Coro1c, Smc3, Enc1, Mvk, Asf1b, Prpf38b, Plekhg6,
Rab38, Mrs2, Rac3, Heatr6, Acbd6, Rhov, Alox15, Fgf5, Cxcl17, Eif5a2, Fgg, Ing4, Pcmtd1, Dlx1, Rprm, Esd, Gpm6a, Umod, Asxl2, Crocc, Rasal1, Hbq1a, Lama5, Tes, Ppp1r3d,
Herpud1, Slc35d3, Trpc1, C4b, Trpm2, Hmgcs2, Tsn, Eif1, Bahcc1, Gldc, Ankrd6, Slc16a14, Nbr1, Rdm1, Api5, Tmprss13, Csrp2, Fancg, Raly, Rnf216, Abca9, Pdx1, Cox6c, Ddx21, Ppp1r9a,
Acbd4, Hoxd11, Med4, Tra2a, Klhl8, Rrn3, Sh3gl1, Mmp19, Bcl11a, Nnat, Scg3, L2hgdh, Asb16, Kcnk15, Eps8, Qrfp, Gmppa, Ccdc28a, Tnrc6b, Col18a1, Cep135, Mrpl44, Klhl25, Tial1, Jag2,
Supt3, Chst2, Rasgrf2, Exosc8, Zcchc3, Nap1l5, Morc3, Alkbh1, Nrbf2, Tmem17, Usp13, Fignl1, Armc1, Wnt10a, Hlf, Nt5dc1, Hoxb3, Agpat5, Kif16b, Bicd1, Slc1a4, Tbx1, Cpne5, Pxk, Ankle1,
Crot, Srd5a2, Ulk1, Ninj1, Eomes, Nxph3, Cog2, Dazl, Mtg1, Mthfd1l, Eif2b4, Irak2, Gins4, Slc29a1, Dhrs2, Trim61, Mex3d, Ccdc66, Dynlrb2, Kcna5, Gpr135, Map1lc3b, Uchl1, Slc45a4, Tnfaip3,
Nfkbia, Stam, Birc3, Lrp2bp, Lemd2, Erc2, Zscan2, Polrmt, Tbr1, Zfyve27, Myo5b, Tor1b, Col16a1, Igf1r, Fbxo17, Id2, Arhgap22, Stoml1, Kif2c, Crhr1, Nlrp3, Nsun7, Tacstd2, Grhpr, Egln3,
Zbtb24, Impact, Clcn2, Rab2b, Fndc3b, Shisa2, Hps3, Bcl10, Tdrd12, Cmklr1, Cygb, Gtsf1l, Uba2, Slc44a4, Irx1, Crebl2, Rps8, Nptx2, Cbln4, Snf8, Acot6, Cript, Cmc1, Pde8a, Atf4,
Snx32, Atp6v1d, Cbx7, Man1a2, Eif4g3, Msh6, Il20rb, Lsm6, Aida, Zyg11b, Glt1d1, Slc9a8, Wee1, Arnt2, Ntng2, Apba1, Rpl7l1, Aloxe3, Fabp6, Oit3, Mst1r, Phlda3, Gbp4, Padi3, Cd244a,
Ccnh, Plxnb1, Sirt1, Htr5a, Acvr1c, Lyl1, Ddx47, Hspa8, Apbb1ip, Ednrb, Ccnd3, Cbln3, Npc1l1, Lmo4, Rfx7, Cd63, Mapk1, Yipf5, Twf2, Agrn, Thsd4, Osgep, Epb41l4a, Iqcf3, Mga,
Stra8, Vangl1, Senp6, Zmiz1, Gdi2, Aldh9a1, Boll, Grxcr2, Tmc1, Gpa33, Cdk8, Lmo2, Atp9a, Cdk6, Stat5a, Tomm40, Pdcd1, Otx2, Scamp2, Ephx1, Foxn2, Patz1, Meis2, Tgif1, Surf6,
Got2, Fen1, Kcnab2, Wsb2, Ifitm3, Taar9, Gnai1, Kcnj1, Terf2ip, Pld6, Clec3b, Frmd5, Tmem38b, Epha2, Lif, B4galt4, Cdh11, Lsm11, Fgf16, Akna, Smpdl3a, Gpr84, Chst5, Sox1, Rap1gap,
Rnd1, Tssk6, Tubb3, Dusp1, Inpp5a, Rpl10a, Dgki, Fyttd1, Cdh22, Rdh13, Cux2, Pcdhb14, Zc3h14, Galr3, Bmi1, Itgb5, Tnfsf11, Eif4b, Mras, Gtf2ird1, Cdh1, Jam2, Kif17, Ppid, Pcdh7,
Lonrf2, Adnp, Kif5b, Lmod2, Pitx2, Clk3, Hoxa2, Tube1, Slc44a5, Lrrc34, Pgls, Glp1r, Lrrc27, Crlf2, Traf3ip2, Serpinf1, Loxl1, Tagap, Snn, Fbxo33, Cyp2r1, Blcap, Tram1, Rassf3, Lrrc8a,
Slc6a12, Slc1a5, Fam167a, Slc10a6, Atcay, Gal3st3, Lbh, Scoc, Celsr2, Dmp1, Galnt1, Grip1, Il2ra, Myo3b, Cdh23, Pla2g2d, Stard5, Rax, Nfatc4, Zbtb7c, Itm2c, Rtp3, Rdh16, Pla2g5, Wnt6,
Abca3, Kctd15, Fam178b, Cpap, Ncapg, Atg5, Ccdc124, Mcoln2, Ring1, Dmd, Kcnq4, Sncg, Necab1, Ncf4, Npas3, Samd8, Spin1, Ncoa3, Dhrs7, Dlx5, Slc33a1, Parp11, Fermt2, Usp49, Osr2,
Hoxc5, Apoa1, Dyrk3, Cops7a, Glrx3, Nphp4, Ccl1, Dnajc5, Hrc, Lhfpl2, Lrp2, Mtmr2, Rnf220, Slc22a16, Dut, Slc25a31, Tlr2, Tmem121, Abo, Fgd2, Mthfd2l, Mest, Rpl38, Six3, Stmn1,
Mtnr1a, Dtwd1, Pou3f2, Hadha, Cdsn, Fbxo32, Tcf15, Rpp14, Stc2, Bin1, Col5a3, Bcl9, Pip5k1c, Numbl, Thnsl1, Acsbg2, Ebna1bp2, Ddx11, Npr3, Atxn1, Trim71, Sirt5, Npas1, Gfra2, Kif26a,
Zscan5b, Tmem161b, Spdef, Cd47, Hoxc11, Fahd1, Hivep2, Pde2a, Tcea2, Nkx2-3, Ebf3, Pdlim2, Psme4, Terf1, Cd8a, Asb6, Tmem50b, Anapc2, Tc2n, Traf3, Stag1, Crybb3, Cdh15, Ryk, Birc6,
Crtc1, Hoxb8, Zp2, Pdrg1, Wdr36, Fnta, Spag17, Rab6b, Xrn2, Prkar2b, Orai1, Chst10, Ppp2r5c, Spry2, Snx3, Ccne2, Tia1, Epm2aip1, Adrb3, Chd4, Rbm17, Hoxb13, Clasp2, Cetn3, Azi2,
Mbp, Pde7a, Gpr20, Gse1, C1s1, Comtd1, Zic1, Hoxb6, Pros1, Syn3, Dact1, Adrm1, Olfml2b, Scn10a, Ltbp2, Tmprss12, Traf4, Cyth3, B4galnt1, Fbp2, Hoxb4, Trim60, Opalin, Ptges2, Pxmp4,
Rhbdd2, Tjp2, Tpm2, Zbtb39, Cdkl4, Dhx36, Pth2r, Gnas, Foxa1, Pcdhb1, Nenf, Susd2, Tacr2, Eps8l3, Dclk3, Mos, Nanog, Neto2, Runx3, Eya1, Acad9, Pclo, Ucn3, Amz1, Ier2,
Ostm1, Ccdc102a, Gpr75, Tef, B3gnt9, Akap10, Egr3, Col19a1, Tmpo, Fuca1, Nos3, Top1mt, Acot4, Snrpn, Elovl6, Pts, Smarca2, Fbxo7, Tdrd7, Ndufb3, Endog, Cbx4, Mars2, Vps18, Enah,
Plxnc1, Slc25a46, Aasdhppt, Ythdc1, Slc26a11, Atp8b2, Phldb3, Alox5ap, Prr14, Zfhx3, Als2, Fsd1l, Polr1b, Trim3, Cdh3, Polr3gl, Arnt, Pax6, Snx6, Il5, Scrn2, Sap130, Slc25a25, Dpep3, Elmod1,
Aftph, Hmx2, Odc1, Nr1d2, Pomt2, Procr, Scn3b, Clec2d, Cry1, Wasf2, Arpp19, Ap4s1, Myod1, Helz, Kcnk2, Aldh3a2, Myo1f, Slc25a44, Atp1b3, Hdac2, Coq2, Degs1, Slc22a12, Myh3, Serp1,
Rfng, Arhgef11, Palld, Mcc, Tanc2, Nr3c1, Abhd2, Timp4, Aldh4a1, Tnfrsf14, Slc46a1, Xrcc5, Nab2, Coq7, Atp13a4, Kcnab3, Prdm14, Sp3, Ankrd28, Nus1, Ano1, Slc46a2, Mafk, Actr2, Jph3,
Mcm3, Capn10, Frmd4b, Scarf2, Mmp2, Lnpep, Cggbp1, Kif23, Enpp7, Ncaph, Atp6v1f, Bach1, Igf2, Sccpdh, Trpc4ap, Sycp1, Psd2, Plagl1, Trpt1, Slc15a1, Rpl39l, Irs1, Klhl24, Slc16a11, Myef2,
Ebf4, Stag3, Mocs1, Ide, Cdv3, Tmem108, Map3k1, Casq2, Ahctf1, Polr3k, Sh3pxd2b, Hook2, Hlx, Ndufb4, Atg16l2, Idi1, Chd5, Egln1, Ppp1r3a, Htt, Gck, Ccl26, Nkx2-1, Kazald1, Lhx5,
Arhgef19, Rsad1, Thoc7, Col4a1, Rngtt, Wdr70, Mrps2, Ky, Amz2, Best2, Far1, Ankrd37, Sqle, Prox1, Mki67, Dnajc9, Sytl3, Pkn3, Immp2l, Usp28, Mrpl40, Atoh7, Plekhg4, Ppp2r1a, Fdxacb1,
Ggcx, Lima1, Slc25a38, Kcnh1, Tmem220, Slc6a19, Lrat, Kank1, Pnliprp2, Zswim2, Pgk1, C5ar1, Myo18a, Jph2, Abcb9, Aars2, Hoxd13, Etaa1, Bcan, Tsnax, Lgals7, Slc7a3, Klf5, Lcorl, Nhlrc1,
Mbd1, Klhl28, Arl15, Pcbp3, Nup133, Sh3glb1, Abtb2, Amfr, Cit, Abcd2, G3bp1, Cbx8, Htr1b, Ltbp4, Slc38a10, Cox4i2, Klf1, Brd7, Gnpnat1, Scnn1g, Ctcfl, Zbtb8b, Chpf, Jsrp1, Lep,
Hoxa11, Tln2, Rasd2, Gbp3, Cyth2, Hoxa9, Arrdc2, Vps13b, Gprc5b, Onecut2, Adam7, Spock1, Cdt1, Capns1, Adra1d, Dlgap2, Irf2bp1, Mkrn1, Senp7, Wnt8b, Eid2, Man2b2, Slc25a40, Afap1l2, Laptm4b,
Slc35e3, Zhx3, Atp6v1g3, Ccdc110, Myl9, Cyp4x1, Specc1l, Cfp, Btbd17, Trim24, Upp1, Brms1l, Alkbh8, Pax2, Klhl9, Fev, Gucy1a2, Aatk, Slc35f4, Atf7ip, Dkk3, Auh, Slc26a8, Ctnnd1, Rps19bp1,
Rb1cc1, S100a14, Apbb2, Uba5, Kcnk6, Malt1, Znfx1, Ascl2, Dclk2, Hrk, Nr2f6, Cep164, Itgbl1, Ncapg2, Slc46a3, Casp8, Gfm1, Plcb2, Insl3, Gcm1, Evx1, Mfap2, Ntn5, Fbxo30, Spats2,
Gtf3c3, Ptger1, Rpn1, Nod1, Bbs4, Nuf2, Galnt10, Cenpa, Klhl20, Dpep1, Pank4, Bzw1, Cpxm1, Mtdh, S1pr3, Sall3, Aplp1, Tmco4, Map4k4, Srgap1, Nr5a2, Wwp1, Taf5l, Ugt1a5, Rasl11a,
Ext2, Gsto2, Sync, Ubiad1, Zmym2, Yy1, Ctsg, Med24, Slc39a10, Smug1, Dtnbp1, Pax7, Clrn3, Rbm6, Tbx18, Acads, Snx18, Chst3, Foxa2, Tle6, Csrnp3, Pitx1, Lrfn2, Calm1, Tbl1xr1,
Phtf1, Sftpd, Ttc9b, Clgn, Ndufb7, Abat, Acadl, Tle4, Gna11, Rufy2, Tbx20, Ncf1, Pnpla5, Hoxd3, Ndufb6, Slc12a8, Rpp21, Tbcel, Taf1c, Pcdhga12, Cmtm6, Ccny, Sdccag8, Ptf1a, Faah,
Prex2, Dlx6, Ctsh, Acad8, Sh3bp5, Zcwpw1, Adcy4, Hal

Gene list: SETDB1 19884257 ChIP-Seq MESCs Mouse
Study: PMID:19884257
